Organism: Rattus norvegicus
Source: Gene Ontology annotations
Aspect: biological process
Evidence codes: IEA electronic annotation; ISO sequence orthology; ISS sequence or structural similarity

Genes annotated directly (3):
- Ffar3 (free fatty acid receptor 3): involved in, ISS; ISO
- Lhcgr: involved in, IEA
- Stc2 (stanniocalcin 2): involved in, IEA; ISO

Further genes annotated to more specific terms (30):
Arnt, Wnt4, Clcn2, Pomc, Igf1r, Rest, Pde8b, Igf1, Egr1, Mc2r, H6pd, Igf2, Atp1a1, Mir455, Cyp17a1, Mir125a, Prl, Cacna1a, Dgkq, Dab2, Gh1, Por, Bmp6, Nr3c1, Dkk3,
Hif1a, Ppargc1a, Bmp5, Bmp2, Nr5a2

GO term: regulation of hormone biosynthetic process
Any process that modulates the frequency, rate or extent of the chemical reactions and pathways resulting in the formation of hormones.
Identifier: GO:0046885
Synonyms: regulation of hormone anabolism; regulation of hormone biosynthesis; regulation of hormone formation; regulation of hormone synthesis
Parent terms: is a regulation of biosynthetic process; is a regulation of hormone metabolic process
Regulates: regulates hormone biosynthetic process
Child terms with annotated genes: negative regulation of hormone biosynthetic process (9); positive regulation of hormone biosynthetic process (17); regulation of steroid hormone biosynthetic process (23); regulation of estrogen biosynthetic process (1); regulation of progesterone biosynthetic process (6)
